Compound: 5'-Guanidinonaltrindole
Species: Homo sapiens
Database: DSigDB
Evidence: ChEMBL activity

Targets (4):
- CBX1 (chromobox 1): Potency 28183.8 nM
- EHMT2 (euchromatic histone lysine methyltransferase 2): Potency 1258.9 nM
- KAT2A (lysine acetyltransferase 2A): Potency 3548.1 nM
- MPHOSPH8 (M-phase phosphoprotein 8): Potency 2119.2 nM
